Organism: Oryza sativa
Source: Plant Cell Marker DataBase
Tissue: flower

Markers, experimental evidence (6):
- LOC4330328 (MADS-box transcription factor 6-like): PMID 31806675
- LOC4332059 (MADS-box transcription factor 1-like): PMID 31806675
- LOC4333948 (SCARECROW-LIKE protein 7-like): PMID 31146805
- LOC4334141 (MADS-box transcription factor 34-like): PMID 28018389, 31085810, 33450933
- LOC4346133 (squamosa promoter-binding-like protein 16): PMID 30824000
- Os07g0592000: PMID 31300138

Cell type: glume, flower
Plant Ontology: PO:0009039
